Disease: developmental and epileptic encephalopathy 42A
Species: Xenopus tropicalis
Database: Alliance of Genome Resources disease annotations
Description: A developmental and epileptic encephalopathy characterized by onset of seizures in the first hours or days of life and global developmental delay with severely impaired intellectual development that has material basis in heterozygous mutation in the CACNA1A gene on chromosome 19p13.
Identifier: DOID:0080454
Synonyms: CACNA1A-related complex neurodevelopmental disorder; DEE42; DEE42A; developmental and epileptic encephalopathy 42; early infantile epileptic encephalopathy 42; early infantile epileptic encephalopathy 42A
Parent terms: is a early infantile epileptic encephalopathy; is a autosomal dominant disease; is a developmental and epileptic encephalopathy
Evidence codes: IEA electronic annotation

Associated genes (1):
- cacna1a (calcium channel, voltage-dependent, P/Q type, alpha 1A subunit): implicated via orthology, IEA based on CACNA1A (Hsa)
